# il5ra

Organism: Homo sapiens
Source: Harmonizome dataset GeneRIF Biological Term Annotations
Set type: biological term
Association: gene-biological term associations from literature-supported statements describing functions of genes
Measurement: association by literature curation

interleukin 5 receptor, alpha. The protein encoded by this gene is an interleukin 5 specific subunit of a heterodimeric cytokine receptor. The receptor is comprised of a ligand specific alpha subunit and a signal transducing beta subunit shared by the receptors for interleukin 3 (IL3), colony stimulating factor 2 (CSF2/GM-CSF), and interleukin 5 (IL5). The binding of this protein to IL5 depends on the beta subunit. The beta subunit is activated by the ligand binding, and is required for the biological activities of IL5. This protein has been found to interact with syndecan binding protein (syntenin), which is required for IL5 mediated activation of the transcription factor SOX4. Several alternatively spliced transcript variants encoding four distinct isoforms have been reported. [provided by RefSeq, Jul 2011] (NCBI Entrez Gene Database, 3568)

Genes (10):
ALOX15 CCR3 FADS2 IL5 IL5RA ITGA2 LPCAT2 LPL NOS3 TNFRSF6B
